GPI anchored protein biosynthesis
Macaca mulatta, Gene Ontology annotations

Any process leading to the post-translational modification of a protein with a GPI anchor to achieve full functional capacity of the protein.

Identifier: GO:0180046
Parent terms: is a protein maturation
Child terms with annotated genes: GPI anchor biosynthetic process (26); attachment of GPI anchor to protein (5); GPI anchor remodelling (1)
Aspect: biological process
Evidence codes: IBA biological aspect of ancestor; IEA electronic annotation

Genes annotated directly (1):
- PGAP3 (post-GPI attachment to proteins phospholipase 3): involved in, IBA; IEA

Genes annotated directly: involved in, IEA (6):
GPAA1 MPPE1 PIGK PIGS PIGT PIGU

Further genes annotated to more specific terms (21):
ARV1, CWH43, DPM1, PGAP2, PGAP4, PIGA, PIGB, PIGC, PIGF, PIGG, PIGH, PIGL, PIGM, PIGN, PIGO, PIGP, PIGQ, PIGV, PIGW, PIGX, PIGZ
